retinal macular dystrophy 4
Mus musculus, Alliance of Genome Resources disease annotations

A retinal macular dystrophy characterized by late-onset macular degeneration, with multiple drusen-like deposits, macular geographic atrophy, and choroidal neovascularization that has material basis in heterozygous mutation in the CLEC3B gene on chromosome 3p21.

Identifier: DOID:0070441
Synonyms: MCDR4
Parent terms: is a retinal macular dystrophy
Evidence codes: IEA electronic annotation

Associated genes (1):
- Clec3b (C-type lectin domain family 3, member b): implicated via orthology, IEA based on CLEC3B (Hsa)
